microRNA set: nucleotide-excision repair factor 2 complex (GO:0000111)
Species: Homo sapiens
Database: miEAA, GO Annotations indirect mature

microRNAs (33):
- hsa-miR-103a-3p
- hsa-miR-107
- hsa-miR-1184
- hsa-miR-1306-5p
- hsa-miR-155-5p
- hsa-miR-25-3p
- hsa-miR-3065-3p
- hsa-miR-3135b
- hsa-miR-331-3p
- hsa-miR-3649
- hsa-miR-3652
- hsa-miR-4430
- hsa-miR-4446-3p
- hsa-miR-4453
- hsa-miR-4492
- hsa-miR-4498
- hsa-miR-4538
- hsa-miR-4732-3p
- hsa-miR-4750-3p
- hsa-miR-4757-5p
- hsa-miR-483-5p
- hsa-miR-492
- hsa-miR-5001-5p
- hsa-miR-505-5p
- hsa-miR-5193
- hsa-miR-5196-3p
- hsa-miR-6744-3p
- hsa-miR-6801-3p
- hsa-miR-6810-3p
- hsa-miR-6846-3p
- hsa-miR-6859-3p
- hsa-miR-6878-3p
- hsa-miR-762
